# SAP18

Organism: Homo sapiens
Source: miEAA, NPInter mature

microRNAs (58):
hsa-miR-100-5p, hsa-miR-1322, hsa-miR-744-3p, hsa-miR-1263, hsa-miR-548x-3p, hsa-miR-495-3p, hsa-miR-1908-5p, hsa-miR-20a-3p, hsa-miR-874-3p, hsa-miR-33b-3p, hsa-miR-487a-3p, hsa-miR-155-3p, hsa-miR-5688, hsa-miR-520a-3p, hsa-miR-374a-3p, hsa-miR-1249-3p, hsa-miR-92b-3p, hsa-miR-324-3p, hsa-miR-302c-3p, hsa-miR-520c-3p, hsa-miR-654-3p, hsa-miR-3121-3p, hsa-miR-302b-3p, hsa-miR-520d-3p, hsa-miR-7-2-3p,
hsa-miR-302e, hsa-miR-145-3p, hsa-miR-4289, hsa-miR-143-3p, hsa-miR-374b-3p, hsa-miR-520e-3p, hsa-miR-1272, hsa-miR-629-3p, hsa-miR-363-5p, hsa-miR-33a-3p, hsa-miR-494-3p, hsa-miR-25-3p, hsa-miR-491-3p, hsa-miR-302a-3p, hsa-miR-3158-3p, hsa-miR-92a-1-5p, hsa-miR-373-3p, hsa-miR-302d-3p, hsa-miR-4272, hsa-miR-125b-5p, hsa-miR-485-3p, hsa-miR-520b-3p, hsa-miR-216a-3p, hsa-miR-154-3p, hsa-miR-367-3p,
hsa-miR-372-3p, hsa-miR-4319, hsa-miR-586, hsa-miR-663a, hsa-miR-26b-3p, hsa-miR-202-3p, hsa-miR-877-3p, hsa-miR-125a-3p
